microRNA: gga-miR-196-5p
Species: Gallus gallus
Database: miRDB v6.0
Method: targets predicted by MirTarget, scored from 50 to 100; a score above 80 is most likely real

Predicted targets, score 80 to 90 (31):
- NECTIN3 (nectin cell adhesion molecule 3)
- DCTN4 (dynactin subunit 4)
- SFMBT1 (Scm like with four mbt domains 1)
- CDKN1B (cyclin dependent kinase inhibitor 1B)
- NR2C2 (nuclear receptor subfamily 2 group C member 2)
- UHRF2 (ubiquitin like with PHD and ring finger domains 2)
- ZMYND11 (zinc finger MYND-type containing 11)
- TRIM35 (tripartite motif containing 35)
- CD86 (CD86 molecule)
- CCNJ (cyclin J)
- LEPROT (leptin receptor overlapping transcript)
- HTATSF1 (HIV-1 Tat specific factor 1)
- TRERF1 (transcriptional regulating factor 1)
- GLT1D1 (glycosyltransferase 1 domain containing 1)
- RPTOR (regulatory associated protein of MTOR complex 1)
- HOXA9 (homeobox A9)
- SLC9A6 (solute carrier family 9 member A6)
- LCOR (ligand dependent nuclear receptor corepressor)
- NRXN1 (neurexin 1)
- ANXA5 (annexin A5)
- OSGIN2 (oxidative stress induced growth inhibitor family member 2)
- CCDC47 (coiled-coil domain containing 47)
- FLRT2 (fibronectin leucine rich transmembrane protein 2)
- CBFA2T3 (CBFA2/RUNX1 translocation partner 3)
- TLL1 (tolloid like 1)
- KRIT1 (KRIT1, ankyrin repeat containing)
- EPHA7 (EPH receptor A7)
- FZD6 (frizzled class receptor 6)
- PHACTR1 (phosphatase and actin regulator 1)
- FAR2 (fatty acyl-CoA reductase 2)
- MRPL58 (mitochondrial ribosomal protein L58)

Predicted targets, score 90 to 100 (13):
- NR6A1 (nuclear receptor subfamily 6 group A member 1)
- ARHGEF9 (Cdc42 guanine nucleotide exchange factor 9)
- ABCB9 (ATP binding cassette subfamily B member 9)
- CALM1 (calmodulin 1)
- HOXA5 (homeobox A5)
- YOD1 (YOD1 deubiquitinase)
- AQP4 (aquaporin 4)
- CDYL (chromodomain Y-like)
- HOXA7 (homeobox A7)
- VPS54 (VPS54 subunit of GARP complex)
- IGF2BP3 (insulin like growth factor 2 mRNA binding protein 3)
- PRTG (protogenin)
- VSNL1 (visinin like 1)

Transcript models since retired from RefSeq, score 80 or more (9):
XM_004938067, XM_015277946, XM_015279813, XM_015284758, XM_015287794, XM_015292936, XM_015299442, XM_015299443, XM_418978
